# PQLC3

Organism: Homo sapiens
Source: miEAA, miRTarBase mature

microRNAs (2):
hsa-miR-124-3p hsa-miR-9-5p
